Organism: Homo sapiens
Source: Enrichr library Rare Diseases AutoRIF ARCHS4 Predictions
Set type: genes associated with a disease
Resource: https://amp.pharm.mssm.edu/geneshot/

Genes (200):
ABCC2, ACADVL, ACO2, ACSS2, ADCY6, ADIPOR2, AGPAT3, AGT, AHCY, AHSG, AKAP1, AKT1, ALB, ALDH4A1, AMBP, ANKRD52, APOB, APOC4-APOC2, APOH, APOM, ARF3, ARHGAP35, ASGR1, ASGR2, ATP1A1,
ATP2A2, ATRN, ATXN2L, BAG6, BAIAP2, BCAM, BCL2L2, BLTP2, BOK, BSG, C1orf115, C2, C2orf72, C3, C4A, C5, CALM3, CAMSAP3, CDC42BPB, CDK16, CEP170B, CES1, CLPTM1, CLSTN3, CLUH,
CMTM4, COBL, CRACDL, CS, CYP2J2, DAB2IP, DAG1, DHCR7, DLST, DVL1, DYNLL2, E2F1, EEF1A2, EIF4G1, ENTPD2, ENTPD6, EPHX1, EPS8L2, ERBB3, ESRRA, F11, F5, F7, FAM168B, FASN,
FGFR4, FGL1, FKBP4, FTCD, GANAB, GCN1, GJB1, GLUD1, GOT1, GOT2, GPD1L, GPT2, GTF3C1, HDGF, HDLBP, HLF, HNRNPUL1, IGFBP1, ILRUN, INCENP, INTS1, ITIH2, ITIH3, KHSRP, KIF1C,
KLC2, LDHD, LONP1, LRP3, LRP5, LRRC45, LSS, MAOB, MAPRE3, MAZ, MEGF8, MFN2, MGAT4B, MINK1, MLXIPL, MOGS, MST1, MST1P2, MT-ND4, MTSS2, MYH14, MYO18A, NECAB3, NFE2L1, NGEF,
NHSL3, NOMO1, NOMO2, NOP9, OGDH, P4HB, PACSIN3, PAH, PC, PCYT2, PGM1, PI4KA, POR, PPFIA3, PPP1R16A, PPP5C, PPP6R2, PRKACA, PROC, PRODH2, PRPF19, PRPF8, PRRC2A, PRRC2B, PTPA,
REPIN1, RTKN, RUSF1, SBF1, SCAF1, SCRIB, SDHA, SEMA4G, SERPINA11, SERPINA5, SERPINA7, SERPIND1, SERPINF1, SERPINF2, SH3GLB2, SLC22A23, SLC25A10, SLC25A23, SLC27A2, SLC38A3, SLC39A14, SLC39A7, SLC4A2, SLC6A8, SMG5,
SMPD4, SNTA1, SREBF1, SREBF2, ST14, STBD1, SYNPO, SYT7, TAOK2, TEF, TF, THOP1, TJP2, TM9SF4, TMEM63B, TMT1A, TNPO2, TRAP1, TRIM28, TUBB4B, U2AF2, UGT2B10, UPF1, ZNF664, ZNF768

Gene set: Perilymphatic fistula
